# basal dendrite arborization

Organism: Homo sapiens
Source: Gene Ontology annotations
Aspect: biological process
Evidence codes: IEA electronic annotation; ISS sequence or structural similarity; TAS traceable author statement

The process in which the anatomical structures of a dendritic tree are generated on the basal neuron side and organized into dendritic branches.

Genes annotated directly (3):
- NRP1 (neuropilin 1): involved in, IEA; ISS (occurs in cerebral cortex neuron; occurs in cortical layer V) PMID:22683681
- SEMA3A (semaphorin 3A): involved in, TAS PMID:22683681; ISS (occurs in cerebral cortex neuron; occurs in cortical layer V) PMID:22683681
- TAOK2 (TAO kinase 2): involved in, IEA; ISS (occurs in pyramidal neuron; results in morphogenesis of dendritic branch; results in development of dendritic tree; occurs in cortical layer V) PMID:22683681

Identifier: GO:0150020
Parent terms: is a dendrite arborization; is a basal dendrite morphogenesis
